Organism: Escherichia coli K-12
Source: Gene Ontology annotations
Aspect: biological process
Evidence codes: IMP mutant phenotype

Genes annotated directly (1):
- pdxY (pyridoxal kinase 2): acts upstream of or within, IMP PMID:9537380

Further genes annotated to more specific terms (9):
serC, pdxB, pdxI, epd, dxs, pdxH, pdxK, pdxA, pdxJ

GO term: vitamin B6 biosynthetic process
The chemical reactions and pathways resulting in the formation of any of the vitamin B6 compounds; pyridoxal, pyridoxamine and pyridoxine and the active form, pyridoxal phosphate.
Identifier: GO:0042819
Synonyms: vitamin B6 anabolism; vitamin B6 biosynthesis; vitamin B6 formation; vitamin B6 synthesis
Parent terms: is a water-soluble vitamin biosynthetic process; is a vitamin B6 metabolic process; is a pyridine-containing compound biosynthetic process
Child terms with annotated genes: pyridoxine biosynthetic process (7); pyridoxal 5'-phosphate biosynthetic process (8)
